Cell type: Pericyte 2, Lung
Species: Mus musculus
Database: CellMarker 2.0
Cell Ontology: CL:0000669
Papers: Single cell transcriptomic analysis of murine lung development on hyperoxia-induced damage. Nature communications 2021 (PMID 33692365)
Tissue: Lung
Condition: normal

Marker genes (1):
- Gucy1a1 (guanylate cyclase 1, soluble, alpha 1): experiment (PMID 33692365)
